COLEC12
Homo sapiens, miEAA, miRTarBase mature

microRNAs (38):
- hsa-let-7a-5p
- hsa-miR-4458
- hsa-miR-152-3p
- hsa-miR-29b-2-5p
- hsa-miR-98-5p
- hsa-miR-9-5p
- hsa-miR-302c-3p
- hsa-miR-1303
- hsa-miR-877-5p
- hsa-miR-520f-3p
- hsa-let-7g-5p
- hsa-miR-1253
- hsa-miR-6866-5p
- hsa-miR-4517
- hsa-miR-4650-3p
- hsa-let-7i-5p
- hsa-let-7e-5p
- hsa-let-7c-5p
- hsa-miR-26b-5p
- hsa-miR-4276
- hsa-miR-3927-3p
- hsa-miR-148b-3p
- hsa-miR-1305
- hsa-miR-7-5p
- hsa-miR-3140-3p
- hsa-miR-6831-5p
- hsa-let-7f-5p
- hsa-miR-4999-3p
- hsa-let-7d-5p
- hsa-miR-30d-3p
- hsa-miR-335-3p
- hsa-miR-30e-3p
- hsa-miR-4500
- hsa-miR-30a-3p
- hsa-miR-6770-5p
- hsa-miR-4502
- hsa-let-7b-5p
- hsa-miR-148a-3p
